Organism: Homo sapiens
Source: Human Phenotype Ontology gene annotations

Genes with this phenotype in their diseases (3):
- LMNA (lamin A/C): familial partial lipodystrophy, Dunnigan type (OMIM:151660, 108/115)
- LMNB2 (lamin B2): lipodystrophy, partial, acquired, susceptibility to (OMIM:608709, 1/1)
- ZMPSTE24 (zinc metallopeptidase STE24): mandibuloacral dysplasia with type B lipodystrophy (OMIM:608612)

Phenotype: Loss of truncal subcutaneous adipose tissue
Loss (reduction of previously present) of subcutaneous adipose tissue in the region of the trunk.
Identifier: HP:0009002
Synonyms: Loss of fat tissue in trunk; Loss of subcutaneous truncal adipose tissue; Loss of truncal adipose tissue
Parent terms: is a Adipose tissue loss
